# FK506 binding

Organism: Canis lupus familiaris
Source: Gene Ontology annotations
Aspect: molecular function
Evidence codes: IEA electronic annotation

Binding to a 23-membered macrolide lactone FK506.

Genes annotated directly (2):
- FKBP10 (FKBP prolyl isomerase 10): enables, IEA
- FKBP1B (FKBP prolyl isomerase 1B): enables, IEA

Identifier: GO:0005528
Parent terms: is a macrolide binding
